Organism: Homo sapiens
Source: RegNetwork (part 2 of 2)

Targets, continued:
HES3, BOLA1, SIVA1, KCNE4, BICD2, CEP95, PUS7, MAP3K5, CDKN1A, NOD1, KIF13A, PLXDC1, MFNG, DDX49, EPN1, RPL19, P2RX5, YBX3, MIR4530, ERO1B, VPS11, TRIP13, CFDP1, PCNT, HIF3A,
SNHG9, LRRC56, ASPHD1, ICAM5, OTUD1, ANKRD28, GMEB2, GPR4, B4GALT1, B3GALNT2, EIF2AK1, DNAJB14, C10orf143, FKBP10, MSL3, LMNA, MAN1A1, PRPSAP1, RAB8A, KDELR2, AP4B1, DVL1, UBE2C, PLOD1, FJX1,
GEMIN5, TNXB, UBAC1, MMP23B, SLC41A3, IL16, PHIP, HLA-DPB1, MIR1469, SNORD88C, FOXL1, SSBP1, PLD6, NADK2, FAXDC2, METAP1D, CITED2, TMEM167B, PXYLP1, MIR661, PMS1, HEATR1, LINC01116, POU6F1, USP3,
ZNF57, PRKAR1B, HOXD13, KLF11, SKAP1, IFITM2, PRTN3, ZNF805, ADGRE5, BCL2L2, WASH3P, SLC2A1, ZNF596, TMEM88, NTAQ1, STX16, HSPH1, FBXW7, NOAZFP, SRPRA, PRTG, TPSD1, SRD5A3, HIRIP3, LOC100287042,
WT1, TMEM165, ST7-OT4, RBM28, AFG2B, MARCHF9, LRP2, C8orf58, PIGW, CD300C, MAN1B1-DT, MIR630, MGME1, RASAL2, HDHD5-AS1, ILF3-DT, PDCD4, ADAMTS14, BMS1P21, ATP6V1E1, KDM6A, SPOPL, CORO2A, NUP88, POLR1G,
ATP6V0D1, PKN1, SP5, ZKSCAN5, DDX55, LOC285074, RPL8, CCDC47, OPN3, AUP1, PELP1, CCDC38, IMMP2L, ARHGAP27, CARD8, CASP9, MCRIP1, LRWD1, ARSA, RSPH3, MIER1, SNORD12B, RMDN2, BIN1, ASB1,
MTDH, EIF3C, PRDM15, PRMT5, CASTOR1, PTX4, WASH7P, RIPPLY2, PI4K2B, CDCA4, POLR2L, GNPDA1, F2RL3, DNAAF19, TRIM37, RNF13, FLAD1, MIR497HG, BCOR, TMEM132E-DT, CASP6, GP1BB, SNORA51, CLN6, TNFAIP3,
C4B, TMEM74B, RFX5, HPD, TMPRSS9, MYDGF, ZNF124, HDGFL2, LOXHD1, WBP4, SCMH1, MIR766, RFC4, ANKRD17, GGCT, CTIF, TIMM17B, ZNF587, MIR1224, KLF3-AS1, UBAP2L, PRSS21, NDUFA1, MRPL18, RECQL,
COLEC11, LINC02875, EXOSC4, ADM, SLC1A6, RPL7L1, P2RY2, TRHR, SERPINE1, DUSP7, SRSF1, KCNQ4, TOMM34, SFTPA1, CCDC191, URI1, AP4M1, RAB13, AMPD3, CLEC16A, HSBP1, ZSWIM5, USP3-AS1, IFRD2, PROK2,
GRHL3, SLC5A2, RPL7, ITPRIPL2, MYBPC3, EFEMP2, NFIX, ARHGEF17, CBX3P2, SMYD4, CDC7, GSEC, CUL4A, TMEM86A, CRLF1, SNORD37, DDX11-AS1, ARMC1, ZFP91-CNTF, BTG3, MACROD1, SPIN3, PGK1, GUCY1A2, SEC62,
VPS54, PTGER2, AGRN, PPIL2, CYP27B1, SLC25A45, TBC1D15, AP1G2, C1QBP, MYEOV, CHD1, OR10A2, PFKFB4, TNFRSF9, FOXA1, SNORD50B, MIR4508, NEFH, DDX3X, UBXN6, BRD7, NXPH1, CEBPB, GABPB1-IT1, MANF,
SEC24A, LY6G6C, KCNAB2, CENPU, MORC2, BRIX1, RPL21P28, GLRX5, TMEM185B, GMPR2, CYBA, IFI30, MIR451B, LDB2, TBL1Y, C2orf76, MYO9A, TRAP1, CSTF3, KIAA2013, HNRNPA2B1, HYMAI, PML, PGPEP1, TTC21A,
PBRM1, DERL1, LINC01551, RPL34, CRLF3, LINC00260, ANO8, GMIP, KAT5, CHAT, EEPD1, PRR29, PNP, GTF2H2, RTP5, RBPJ, SYBU, C1orf50, SMG1P3, CEP350, SLC10A3, CCND2, RELCH, NAP1L4, TMEM117,
XKR8, CPLX2, PRIM2, SNORD117, OLMALINC, SOX21, TEAD3, C9orf163, AP1S2, MIR611, RPL27A, MIR139, NKX6-3, PCBP1-AS1, SH2B3, UNC79, IRX4, LINC00900, LEF1-AS1, NDUFAF8, SPPL2B, POLR2I, EIF3F, CCDC126, ALKBH2,
SNRPD1, KPNB1, MIR19B1, SLC7A6OS, LANCL1, PTPRA, RASSF3, TBC1D16, SNORA33, APOC1P1, SMG7-AS1, ADAMTSL4, YIPF3, JAML, MLH1, SERPINA1, RXRA, EXOSC10, CHLSN, CT45A1, POLR2H, ARPC5L, FOXN3-AS2, CIRBP-AS1, DNAJC25-GNG10,
SPNS1, MRPL42, ZBTB12, KAT14, MRPL21, PUSL1, WEE1, TKT, GSTA4, BLVRA, FAM227B, NSD1, HMOX2, FOXP2, ERCC3, DESI2, WRN, C1orf198, SLC17A9, TMEM51, CAMK4, DNASE2, CENPF, MDN1, ULK3,
TBX1, SNU13, RHBDF2, DDX59, TOR1A, DMAC2L, MT3, GTPBP4, TMEM69, THOP1, TGFB2, LEMD2, ZNHIT6, BRS3, NEK1, PAICS, PPAN-P2RY11, MIR4287, QTGAL, RIMOC1, LINC00592, ARHGAP26, AXIN2, P2RY11, RASSF2,
HLA-B, MRPS25, TCTN3, ASAP3, NBEAL2, MEIOSIN, NUCB2, SNAPC4, MAT1A, POLB, TTC19, CBR1, SNX8, RAN, ZNHIT3, RPS6, URB1, SHTN1, MIR5088, TOP1MT, MIR663A, MED31, SASH3, ECE2, AMPD2,
C4orf33, RMND5A, GINS1, UBE2D4, TNNI3, RNH1, DHX34, AHCTF1, EIF3A, RAB3GAP2, DLX1, PPIH, C6orf52, BRICD5, SFRP1, ANAPC1, TRIM45, MIR937, RASAL3, ARMC12, TELO2, ELP3, VPS52, SEC16A, AOX2P,
PSMB10, PPP1CB, ATP6V1A, PSMD7, MIR2861, CCN2, ETF1, TYK2, CPEB1-AS1, CCDC32, ACTR3, RNF138, ATL3, ZNF574, IGF2R, ICAM4, SSR1, TIMM29, EIF2S3, GSK3A, PAWR, ANOS1, EOGT, OSGIN1, FOXF1,
CDKN2A, PCSK7, C4orf46, MIR4646, ATP5PB, WDSUB1, KNOP1, EIF3J, PSME3, SSRP1, PQBP1, LDAH, DEAF1, MAP7, TMEM201, MIR3917, NSUN2, RPLP0, TRIM39, MDC1, BRIP1, SQSTM1, H2AC12, CLDN18, STKLD1,
SLC25A25, WDR77, ASB13, NUDT8, RGPD8, PRODH2, MIR3908, AIRE, CD70, ATXN7L2, RPSA, LINC00941, MRPS2, CREBBP, NR1D2, MAFF, ZNF496, GAS1, TMEM238L, EIF4EBP3, HES1, ANXA2R, LARS1, LRRC47, RIDA,
DUSP6, PYGL, ZNF217, CALB2, TOM1L2, LOC389906, SNHG10, SCAMP3, TOMM40L, ITPR1, ZNF331, IVNS1ABP, SPATA46, PI4KAP2, SLC35F6, B4GALNT2, GTF2A1, ADIPOR1, ALCAM, CCRL2, LRRC14B, VWCE, PCBP1, UPF2, H2BC20P,
NDC1, DCTPP1, RGS10, MIR665, GALK2, FOXM1, TPM2, TRAPPC6B, CSDE1, ACACA, WIPI1, PRKG1, SYK, SMIM11, SNORD74, CCL14, SIGIRR, PAK1IP1, CUZD1, TGIF2-RAB5IF, STAT5B, ABL2, SEMA3E, TBX4, ZFP64,
MIR4666A, BAG1, FAM222A-AS1, UXT-AS1, LFNG, UXT, TMEM135, ACOX1, CPNE7, GOT2, BAX, MMP1, VAMP2, PTDSS2, GGT5, SNRPB, ADCK1, ABCB4, SOX11, RNLS, GLTPD2, PSMB8, PECAM1, MCUR1, BTN2A1,
FBH1, MIR629, ATP1B3, SMNDC1, MIR5187, ANGEL1, TRUB2, SLC35A4, CD164, MLX, UBE2B, DCLRE1B, CPVL, UBL3, ARFGAP3, BACH2, AKR1B10, PRAME-AS, SETD6, FAM86FP, TSTD2, THAP12, EXOC3, ASCC3, GDF2,
PFDN4, LOC153684, CENPS-CORT, CCDC169, SOX12, TTLL12, PRDM8, SDK2, ST7, RASSF1, BEND6, NUP98, MST1P2, PAM16, TUBA8, CKB, DCTN6, HBBP1, CCL25, PUDP, H2BC21, ARHGAP39, SNORD78, USB1, PTPA,
PDE3B, OAZ1, HNRNPA1, CBX8, DTD2, C3, ELOVL5, RARG, SLC25A19, SPNS2, MDH1B, ATXN10, MTF2, IBA57, PHF12, PROCA1, COPZ1, BTBD7, UBL4A, RRP8, AJUBA, UTP25, PLCE1, ZNF410, BRCA2,
NADSYN1, RTBDN, NPL, ARF1, COL18A1, SYNGR4, F11-AS1, LINC01547, REP15, TEF, HECW2, USP39, TXLNA, NDUFAF2, DDX52, RHEB, RBBP8NL, TUBD1, H4C14, MARVELD2, MIEN1, TMEM79, XPO1, MBD1, DDB1,
MIR1307, GABPB1, PINK1, C2CD4A, M6PR, CCDC137, NAP1L1, NMI, ERO1A, NDUFB9, CSRP1, EP400, GRPEL1, UBXN11, SNORA55, NRAS, APEH, SLC30A7, PIGV, ZNF589, PRPS2, LIG3, THBD, KANSL1, MIR4797,
TDG, ATXN7L3, CRADD, SNORD86, ALDH5A1, INKA2-AS1, ZNF706, TMUB1, BEX4, MAP3K21, YBX2, GSX1, PDK1, DCPH1, DEPDC7, PDF, SRSF6, HSPBAP1, USP43, DNAJC30, MIR1234, BLK, ZNF296, SNORD38B, HTRA2,
MLLT6, SNORD79, HOXA11-AS, ADCY3, IQCC, GDE1, FARSB, SP1, LETM2, SNORD48, SLTM, RUSC1-AS1, MIER2, SHPK, SYT3, SMCHD1, THAP9-AS1, SNX13, TNFRSF10B, UQCRH, FBXL2, GTF2B, TMEM11, UBE2Q1, TIMM13,
CFAP97D1, MEN1, TRPT1, FANCF, TAF1B, ZNF747, DORIP1, ERCC8, LMF1, SAP18, NUTM2A-AS1, UGDH, RNPEPL1, PARN, S100PBP, TM2D3, CPNE6, GSPT1, DUBR, FAM20B, ALDOC, RBM39, PIAS4, ACAP1, SLX4IP,
CTCFL, PMPCA, ZNF438, CAMKK2, NUDT3, SLC12A2-DT, F8A3, WASHC1, ATP8B1, TSPAN4, METTL23, OCA2, TMEM59L, LACTB2, VAMP1, DYNLRB2, EIF2B5, MIR4633, DDX20, RHOG, RIC1, DNLZ, EEFSEC, KHDRBS1, MOGAT2,
ANGPTL4, SNORD66, TIAM1, FEZF1-AS1, TBC1D24, ZNF319, SNORD52, SLC4A1, FTL, CLP1, CASP8AP2, KRT6C, RNASEH1-DT, PRELID3A, MOSPD3, SNORD100, CARD6, COA3, TAF12, COASY, DTYMK, NUDCD3, DNAJB5, TRG-AS1, COL9A3,
KRT6A, SNORD110, KBTBD2, TPD52L2, KLF10, KCNAB3, STXBP2, PROCR, CYB5D1, TTC33, TUT1, CHCHD4, FAM86C2P, CLINT1, ZNF48, HOXB5, TAMM41, SRC, CHAF1A, SNORD77, TXNDC5, PDE2A, ZC3H15, CEP131, PAX8,
SPART, RAB4A, SULT1A3, IFT38, TRMT13, DNAAF2, MIR451A, PDE8A, ZDHHC3, RAD50, OR52R1, NT5C, CDC42EP1, NCBP1, DEPDC1B, MRPL48, KEAP1, STK32C, MCEE, CUL3, RPS12, DDX18, SNX17, RPS11, KIAA1586,
PRDX4, BNIP3L, LASP1NB, LOC728752, POLR2D, NUP50, IGBP1, SLC29A1, NEK6, DNA2, DRAM1, TSPOAP1-AS1, ELL3, WRAP53, PTDSS1, RGL2, EPM2A, SNORD42B, CERK, CACNA1H, HGS, NFYC, GNAI3, MCM5, TRIM50,
ABCG1, POLA2, IMPACT, MCRIP2, SLC20A1, MIR26A1, UBIAD1, PTCD2, RPL39, CTF1, BCL2, KAT2A, CRELD1, CRAT, NTN3, BCL2L1, HEXA, PTPRVP, SLC39A8, TEX14, PFN2, ASGR1, MRM1, TFAM, PEX14,
ZC3HAV1L, TMEFF2, MAP2K3, TUBA3C, DDX1, LINC00235, CDHR2, LSP1, CHD6, PPP1R1B, OPRL1, UCP2, MEIOB, USP31, GOLIM4, MEA1, USP32, PIK3C3, SNRPD3, THUMPD2, QDPR, PSMC5, CPSF4, TST, UBQLN4,
MCFD2, ARHGAP22, PPP2R3C, C9orf40, ISOC1, HNRNPH3, ATP1A2, CSNK1G1, PRR7, SGMS1, ALKBH3-AS1, SNORD57, MXD1, CLCN6, SPART-AS1, PSMD3, DPY19L2P3, SLC25A3, MAPK1IP1L, CAPN15, AGAP11, RRS1, TAF4B, AKR7A2, MLXIP,
RELA, SMPDL3B, SMARCA4, MBTPS1, TMC6, MEGF8, DUT, ZNF598, FAM156A, DDHD1, DAP3, LGR5, SRP54, BCR, ADAR, MED11, MTHFD2, SELENOP, NDUFS1, UCKL1, CCDC92, SLBP, C1orf216, KRT7, ZNF324,
CCDC107, IQANK1, TEX56P, SKP2, KIRREL3-AS3, DPP7, ADSS1, ZNF146, EIF3E, EWSR1, NSMCE3, BTN3A2, SELENOS, NCOA7, EEF1A2, MAN2C1, RAPGEF3, RIOX2, MIR4522, WDR59, NAA25, NFE2L2, RPUSD1, EMSY, UCN3,
APEX1, DPH1, LAMTOR2, TRIP10, FUS, PCDHGA4, DENND3, C10orf71, MIF, HOXA4, RALGAPB, AGAP3, SAP30, NKAIN4, SLIT3, PCDHA6, MRPL36, EPC1, CCDC183-AS1, MIR4453HG, RAF1, RANGAP1, PSMA5, ATP6V0E2, PPP1R13B,
THBS1, NDUFC1, CD300A, SLC38A12, KAT6A, DUSP5P1, ERF, SNORD76, NKRF, TUBG1, TPRA1, ZNF691, NUP205, CDC34, HSF2BP, HLA-F, DDX5, NAA60, RBP4, SLC12A7, NGLY1, HNRNPUL1, RHOH, RAB3A, RAD9A,
PALB2, FSHR, WT1-AS, SDHD, SRMS, IL4R, STIP1, INO80, TCF7L1, CCNL1, NARS2, MYO7A, RAET1E, CNPY3, ERP29, MFAP1, SPC24, SLC25A44, MIR155HG, MAP4K5, U2SURP, ENTPD5, SNX32, NACA2, PGBD5,
PRKACB, MIR3191, BCL2L2-PABPN1, ARL11, USP2, EIF4EBP1, LRG1, ZNF280D, ETFDH, ID3, METTL16, BYSL, JMJD8, ICAM2, COTL1, MAP2K4P1, PROSER2-AS1, SLIT1, E2F1, CCDC88C, RSRP1, MYG1, CTSF, SELENOH, VEGFC,
YOD1, NTSR2, EHMT2, MRPS18B, ABTB2, SLC27A5, MRPL13, MED26, CCT3, MNX1, ZNF497, MIR200C, OR52M1, MIR320A, IER3, SRSF8, FTCDNL1, FBLL1, EIF3J-DT, UBXN8, AP3D1, HSP90AA1, ZFPM1, STAG3, FADD,
COX7A2L, FOXP4, SNORD35B, TCEAL3, C19orf48P, KLF9, ZNF529, TRAPPC6A, GNS, CYP2R1, GTF3C6, FOXK2, MBTD1, NPRL3, HPDL, AMER1, CC2D1B, MEST, GSTO1, PCMTD1, SEH1L, C17orf107, KANK2, TK2, ETV4,
ARIH2, SLCO4A1-AS1, CRABP1, CCDC78, H19, PDCD4-AS1, MIR1244-3, PFKFB3, TMEM97, SMIM19, NHP2, MDH1, THAP6, HEPACAM, CAMTA1, PAQR7, PRR19, UVRAG, FAR1, BATF3, DFFB, UQCRC2, PUM3, NR0B2, PANK1,
GFRA1, TMED10, ASPH, LBR, CLIC1, MIR3960, RAD1, RHOF, RPS2, NUP50-DT, IMPDH2, IKZF5, SYS1, CDKN2C, DHX40, TCP1, CLRN2, AQR, PIP4K2B, FAXC, NAA30, AOC3, KISS1, PNMT, NOL7,
MIR1204, MRPL20, MAP2K5, CARMN, TESC, VAC14, RBM14-RBM4, ZHX2, MAX, KCND1, RPL32, MGST1, APOC1, ESR2, SLC13A3, MRPS15, TMEM14C, TMEM184A, RMDN3, WTAP, HSPG2, ST3GAL4, CCHCR1, RALGDS, RPL11,
CCDC116, GRWD1, F8A1, ATPAF1, SLC30A1, HYAL3, PDK4, TOMM5, PDE4C, TIAM2, PFDN6, MAPK8IP2, SLC6A2, KIF2A, IL17REL, OAF, THAP7, MIR4664, FAM86C1P, MIR4754, ZNF234, NEK3, LZTFL1, AIFM1, ARRDC4,
NUP155, ENO1, PTPRZ1, ZNF280B, WDR3, LCMT1, SCAND1, CRY1, YY1AP1, GPAT4, FBXL19, MADD, TRIM25, KLF4, SHMT2, HEATR6, IPO13, PRKRA, RMI2, SUPT5H, MIR4492, RAC3, ADH6, LOC256880, NANOS1,
TM9SF1, ICA1, TMEM220, PSMC4, PTGER3, ABL1, SNHG5, NME2, YTHDF1, AKAP9, SLC22A12, ZBTB35, SNORD46, RNF175, MAFA, RRM2, NABP1, MIR3619, APC, CD33, KLHL18, IFNAR1, USO1, C2, AKR1C1,
NT5DC2, FADS3, SPMIP1, NDUFV1, AGAP2-AS1, SNORA70, CTBP2, VGF, IMPA2, TP73, RHOU, GPX2, ADAMTS16, PTK2B, PPM1A, ABRACL, NNT, HACL2, PEX3, PRR15L, MAPRE2, KCNH2, SLC35F2, HLA-C, CDH3,
SMAD9, MCM7, CYCS, DTWD1, FAM229A, ARHGEF1, TENT5A, TRAF2, PARVB, UNC50, ARL1, DPYSL3, SORD, SIRAL1, TNXA, NEFM, HMMR, CD55, CYB561, RRP1, HOXC11, TNFAIP1, SNORD38A, ZNF37BP, WNK3,
SUGP2, B4GALT3, CTNNA1, DERL3, KSR2, CCT7, HOXA5, USP4, MPO, HNRNPDL, ITGB1, FADS2, PLOD3, SUCLG2, PGM2, LOC648987, ZFYVE21, LOC646762, TMTC1, KRAS, SFMBT2, INHBC, ZNF503, CCKBR, HAUS7,
MTERF3, HMBS, CDKN2B, BCL9L, RRAS, ELK1, LINC00324, HSF1, MTHFR, ETS2, TENT4A, ZFYVE27, POGK, MIR4449, ELOVL4, ADSL, SFT2D3, HLA-E, SPTY2D1, SLC22A4, EPHB2, BLVRB, UCP3, SLC43A1, SRSF5,
CIDEB, UPP1, KLHL28, CCDC28B, PPT1, RPS6KB1, FAM120C, NLE1, ZNRF3, FIRRE, EML2, TRIQK, BRI3BP, SARS2, SERPINI1, ACY1, BHLHA15, RCOR2, FRMD8, LY6E, SLC39A5, ACTA2, TIAL1, GCSH, ECSIT,
TMC5, ANXA6, SMAD7, CCDC85B, HLCS, MIR4716, ZNF121, MAD2L1, IQGAP2, SECISBP2, IGF2, SEMA4G, LAT, WASH5P, SCN4B, HADHB, DPH5, PPP2R3B, EPHA3, MATK, RUMY1, LDHB, BAGE2, RELB, RHOBTB2,
RRN3P3, SLC25A17, HPS1, PISD, CSTF1, BCAT2, CHKB-CPT1B, IAH1, LMLN, SNORD75, PRELID1, NR2C2AP, GGA1, SNORD12C, ATPAF2, DLG1, GTSF1L, DHX36, TATDN2, BOLA2B, DDX39A, BEST3, C7orf57, GIMAP7, SYDE2,
ATAD3A, CCL20, F10, CENPP, CHTF18, ZNF8, AKAP11, KLF1, CIPC, RNF145, GIPC1, IRAK4, SLC7A5P2, PC, MIR330, USP15, BMI1, BAGE5, PARP2, NAA80, S100A2, TMEM268, TTR, HES6, PDCD1,
FOXA3, TPCN1, RUMY4, SNORD44, PDE12, FSAF1, SLC25A28, SLC6A9, AHI1, TCIRG1, TMA16, MANEAL, GPD1L, CCDC86, CBS, LINC00240, RTN4RL1, ADHFE1, C1orf122, RPS6KA5, HSPE1-MOB4, TGFBR3L, SAMSN1, ST3GAL1, CHCHD10,
PET117, SH2D5, GYS1, HIPK1, SNORD68, FAM222A, GNB1L, CABLES1, ZNF253, FXR1, NTNG2, AKAP1, AFDN, TCERG1, GMNN, MORF4L2-AS1, ANKRA2, IRAK1, DDX11, DNPH1, MRPL4, CXCR4, MIR5696, TRIM71, EHD1,
STC2, MIR550A3, ACSBG2, NFKBIE, GSE1, CDH24, MIR3065, EMID1, APC2, EIF2AK2, FOXO3, ZNF718, SEMG2, FAM86HP, KRT1, STX10, PLAAT2, HOXC13-AS, ALDH18A1, SNRNP200, RPL26, KCNH8, WNT3, SNORA80B, NUBPL,
PARP1, RABGGTB, TSEN2, EPB42, RRP7A, GLB1L2, LDB1, ACOT9, GTF2H1, EIF2B1, PPAN, DYRK2, EVA1C, BOP1, GPN3, TMEM221, C9orf85, WSB1, PARP6, APBB2, EXOSC5, H6PD, MSLNL, MIR153-1, GREB1,
FOXRED2, EEF1B2, STAP2, RGS19, DNAJC25, RTP2, VASP, ZNF263, RNF125, JUND, EIF3I, LRIG3, MAP3K10, NEAT1, NFIL3, UVSSA, DIO2, TLX1, EXOSC6, RBFA, CRTC1, RHOBTB1, NR2F2, RABAC1, SERF2-C15ORF63,
TRIM58, ITGB1BP1, PKM, MPST, PSMA1, BPIFB2, TGFB3, ABCA3, IL4I1, TMA7, KHK, PPP1R18, JOSD1, COA7, HAX1, EIF4E2, PI4KA, FAM90A2P, CCDC61, UBE2K, RPS13, NANP, SEC61A1, LINC01126, ESRP1,
RPLP2, MAGEA12, ADAMTS6, TIPE1, DMXL1, XPO4, RELL1, GIT1, TAF5L, MOK, RRAGB, GDPGP1, FSCN2, UBE2D2, CARD9, SYCE2, HADH, PLEKHG4, RMP64, SLMAP, SHISA4, DUSP23, FLOT2, ENKUR, DOCK10,
SFMBT1, PSMD5, SACK1A, SUMO1P1, GPCPD1, ZC3H8, RB1, ATP5F1E, PAXIP1, PTBP1, NOTCH4, PVT1, MIR4453, FMR1, IRF5, PIM1, LZTS2, PDHA1, ODF2, PHLPP1, FBXO17, LAMTOR4, LHX6, TCF3, P2RX5-TAX1BP3,
ABCB6, IL11RA, HOXB3, RAB31, ARL4A, PTMA, FANCA, POLR3E, AK7, ELOF1, INHBE, CALR, EPHX1, LENG9, PNO1, BID, SRD5A1, NPM1, RCVRN, TRIM39-RPP21, YY1, NFE2L3, ZNF487, TTC41P, ENO2,
ENTPD7, NR2F1-AS1, POLR3G, PDCD2L, GSX2, TPP2, VESTAR, LINC01600, CCNE1, GRAMD1A, TKTL1, GTPBP8, LSM12, ELP1, SND1, MIR384, CDC25A, AFG3L2, TXN, PKN2, AHCYL1, SAE1, CCT5, CD86, PPIL1,
PLXNA3, ACTR3B, BRD2, CLDN11, SLC16A1, CD44, HSD3B7, CACNB4, CHMP5, PLCB3, MIR4761, MIR663AHG, TMEM102, SMG1, MEIS2, PPAT, GATAD1, DBIL5P, GCDH, CSNK1D, MTRNR2L4, INSR, PEX1, CCND1, KCNJ16,
PCK2, PYGB, NOL10, IRF8, MUC5B, HSPA1L, NOL6, CRACR2A, IGSF1, SLC25A15, ORC5, UBR5, ZNF692, HOXD9, PFDN5, DMAC1, DCAF7, TCOF1, RPL27, NFAT5, ADK, SLC36A4, RCL1, VPS33A, ID2,
TSNARE1, OSBPL5, CEBPZ, DHX35, PRELID2, CAMKV, DLEU2, ACTR3C, SDC1, MIR1244-1, LBH, EBI3, PNKP, LBHD1, RILPL1, PHYKPL, BNIP3, NUDC, AKAP8, RRP1B, LPCAT4, NTHL1, PPT2, TMEM147, CLDN4,
USP36, FAM201A, MIR5692B, ZNF552, GAR1, CDK8, DAZAP1, AGT, TMEM248, CEP63, MORN2, APPBP2, YDJC, ATP5MC1, RBM38, MIR3132, ATF6B, HOXC5, TMEM258, ZCCHC7, TOMM70, COMMD10, MRPS21, TRIM24, GABRA1,
ZBED4, RPS20, ZIC5, TIMM23, AMD1, LSM1, NR0B1, NLRP12, RUMY2, TZMP1, SMAP2, FKBP9, CHML, MEX3A, HMBOX1, DPYSL4, SNORA7A, TCEAL6, CHMP4C, ARRDC2, FAM53A, IARS1, CSTB, SYNM, SSBP4,
AGO1, ARHGDIA, TOGARAM1, WWTR1-AS1, ABCB7, CFAP97, MPHOSPH9, JPH1, RNF34, ZNF503-AS2, SLC7A8, PKD1P1, PGGT1B, FAM107B, COPRS, MROH6, CRCP, MIR4426, HIGD2A, FDFT1, PPCS, APOBR, LSM7, C15orf61, CLIC4,
FAM184A, ATF4, RPL23A, PPP2R5C, PDGFRB, MKRN3, VPS16, HSD17B8, LTBR, PDE6D, CACUL1, RSPH10B2, MAPK7, SOX18, KRTCAP2, LRRC8B, RFT1, LOC653653, ZFP41, ANKRD36B, PTGES2, PRICKLE2, TIMM9, B3GAT3, LRSAM1,
ITGAL, C1GALT1, HNRNPA0, NIT1, LINC00499, MIR762, CFAP57, GET4, LTB, FNDC3A, CYBRD1, DZIP1, ZFP62, SOAT1, IRF2BPL, UNC13D, HTR1B, TUBA4B, LEF1, TMEM186, MTPAP, MT1H, ALG5, PNN, SMG1P1,
NME4, PSEN2, FGFR4, UROD, TFAP2B, UCHL1, CCDC34, LRFN4, SEPTIN11, ABCA17P, ACYP2, TIMM8B, SNAPC3, TIPARP, SERF2, HSP90B1, RECQL5, IRF2, KDM3A, ACTMAP, LRRTM1, F8, SLC26A2, PPP2CA, SLC35A5,
ARHGAP33, RMRP, EFTUD2, BLOC1S1, ARID3A, C4A, RUNX1, PALD1, LRRC32, XRN2, ACO2, UBR7, C1QC, LRRC41, ADGRF3, MRPL16, TMEM37, MAP2K1, LINC02396, ST6GALNAC1, LMBR1, MCL1, COPS2, SLC35E3, CHIC2,
AKNA, PRPF6, DPAGT1, SQLE, FARS2, CEP170B, ZNF77, OR52A5, SLC16A3, G6PC1, CNRIP1, TFB2M, RUBCN, FAM117B, ACTG1P20, MIR337, UNC93B1, CDK1, ZFP91, ZNF628, AK4, MIR5087, TTC27, KLHL8, SLC39A10,
AGO3, PRR34-AS1, NAGPA, GTF3C4, LOC100131496, CA14, PTPRN2, UBA1, ABCF1, CXCL16, SLC2A13, RPL37, PIP5K1C, HSPA8, ST7-AS1, SNORA74B, TMEM116, MID1IP1, OR13J1, CLCN2, SBNO2, UBE2L3, SNORD55, LYZ, SNORD19B,
AGL, FAIM, LINC01011, TRIM73, UHRF1, SBK2, LAIR2, GTF3C3, FUT8-AS1, RBBP6, TTLL3, CTTN, NOC2L, SFXN3, BOLA3, ZBTB49, MYO1C, ING5, IFT81, MLLT10, GFOD1, COLGALT2, CLMP, PRKCB, POLR3A,
ATIC, EVC, GABPA, RBM6, TMEM222, GNG12-AS1, SLC25A46, RPS29, ANKRD12, GCLC, OLA1, EPS8L2, RAB40C, YWHAH, RPS25, TWNK, ODC1, THADA, EIF1AX, ALOX12, GIN1, ZFP36, FAM86B2, EIF2B3, SARS1,
LRRC3-DT, SHISA7, STAT6, RPL23, CD93, VDAC2, HMGN4, CPN2, NT5DC3, DENND1C, SCD, NEDD8, NID1, NLRP2, MIR3199-2, POLG2, RNFT1, ZNF546, COL4A1, NOL11, MRGBP, RBL1, HILPDA, SLC4A2, MIX23,
SLC19A1, NUFIP1, KIFC3, BCKDHA, AGPAT5, NFKBIL1, C9orf43, ARAP3, NTN5, EXOC3L2, CCT2, MGST3, DGCR5, CDKN1B, NOP10, RBM8A, MIR3136, SNHG17, ASPSCR1, CDK10, TFF3, CSNK2A1, PDIA5, PRDM2, ECE1,
KTN1-AS1, GPX1, SMYD3, TPT1, OGFOD1, MTMR14, DOK5, ACTG1, ATF6, CYP3A4, GTF2IRD1, H2BC12, DYM, BAGE3, POLD1, APH1A, TAF6L, CISD2, KCNJ5, MRI1, MON1A, DCAF13, AMDHD2, RGS11, TCF7L2,
GPRC5B, THBS2, DNMT3A, LAMC1, RPRD1B, ALDOA, TYMP, MAPT, CAGE1, ADORA2B, MAGOHB, STPG2, NOLC1, ANAPC10, INTS6, TMEM43, MNT, WDR27, ARL6IP4, CLEC17A, MIR3651, FMO5, CHEK1, PTRH2, MRPL3,
ACTN4, RPL35A, TSC2, NDUFAF5, DNAJC10, TMEM14B, KCTD15, SPAG5, PIGZ, MIR718, OTUD3, ISG20L2, SNHG20, WDR19, NR4A1, EIF4H, COMMD3, DRC9, PNPO, FXN, PSD, CKMT1A, LYN, TRMT2A, AIG1,
RAVER1, RACK1, CDK16, PTGR2, STK35, LOC728739, GOLPH3, RPAIN, UBE2G2, VEGFA, EIF6, RRP12, PPIP5K1, UPRT, GNAI2, ZNF271P, ZDHHC23, TXLNG, STAMBP, DHRS4, WDR24, ATP13A3-DT, IGSF22, PKP1, RANBP1,
IRS4, CPA4, SCARNA13, PINX1, RHEBL1, SCAND3, CCN1, IRF9, PLCG2, MMP15, CRMP1, BCAS4, POLR1B, DHODH, RNF2, DNAJC2, DNAJB12, UBR4, HBP1, SNHG15, ALOXE3, PPP1R13L, SNORD51, KIAA0930, NMRAL1,
NARF, VDAC1, EFNA1, FBXL13, HELZ2, C2CD2, TRIM16, ZNF134, UTP4, SNORA69, AKT1S1, CNPY2, PABPC4, H2AZ1, RHOBTB3, HNF1A, TAF1D, H3C14, SEC11C, DCAF17, SDF2L1, DNAJC14, ZNF513, PACSIN2, PRCD,
WDR36, CHD9, PCMT1, TYMS, CXCL8, ATAD3B, DES, NUDT5, BHLHE40, ALDH1A3, ZNF595, NDUFA7, BMP2K, ZBTB40, MIR615, FGFR3, LDHA, TLE3, ZC3H4, PYCR2, GTPBP2, BZW2, IGK, MRPS23, SMC3,
FAM174C, MAPT-IT1, BRCA1, FASTKD4, JTB, RNF187, ASCL2, RPS15, MTCH1, DKK1, CPSF1, NDUFB5, SRPK1, GABARAP, DCAF12, SMIM45, SNX5, SLC1A5, MINDY2, CACNB1, HOXD3, SLC7A5P1, PCDHB5, SFT2D2, TRAF7,
LYAR, PPP2R1B, CPTP, PDE9A, MALAT1, NHERF2, SOCS5, WDR83, FLJ42351, CDKL3, FXR2, TRPM2, MIR23A, TP53, BKGD, MUC1, ME3, LUC7L3, ZDHHC9, CASQ1, VCP, AMN, LINC02381, TOMM20, PXT1,
ZFP36L2

Regulator: MYC (MYC proto-oncogene, bHLH transcription factor)
